# ribosomal large subunit binding

Organism: Homo sapiens
Source: Harmonizome dataset GO Molecular Function Annotations 2023
Set type: molecular function
Association: gene-molecular function associations from curated gene annotations
Measurement: association by literature curation

Interacting selectively and non-covalently with any part of the larger ribosomal subunit. (Gene Ontology, GO_0043023)

Genes (14):
- RBM3 (RNA binding motif protein 3)
- NPM1 (nucleophosmin 1)
- MALSU1 (mitochondrial assembly of ribosomal large subunit 1)
- CPEB2 (cytoplasmic polyadenylation element binding protein 2)
- EIF6 (eukaryotic translation initiation factor 6)
- NDUFAB1 (NADH:ubiquinone oxidoreductase subunit AB1)
- MRRF (mitochondrial ribosome recycling factor)
- NEMF (nuclear export mediator factor)
- DHX33 (DEAH-box helicase 33)
- LTN1 (listerin E3 ubiquitin protein ligase 1)
- MTRES1 (mitochondrial transcription rescue factor 1)
- MTRFR (mitochondrial translation release factor in rescue)
- NMD3 (NMD3 ribosome export adaptor)
- CPSF6 (cleavage and polyadenylation specific factor 6)

Link: http://amigo.geneontology.org/amigo/term/GO:0043023
